# negative regulation of regulated secretory pathway

Organism: Homo sapiens
Source: Harmonizome dataset GO Biological Process Annotations
Set type: biological process
Association: gene-biological process associations from curated gene annotations
Measurement: association by literature curation

Any process that stops, prevents or reduces the frequency, rate or extent of regulated secretory pathway. (Gene Ontology, GO_1903306)

Genes (7):
RABGEF1 HMOX1 BCR FOXF1 ABR CD300A CCR2

Link: http://amigo.geneontology.org/amigo/term/GO:1903306
